# dopamine beta-monooxygenase activity

Organism: Sus scrofa
Source: Gene Ontology annotations
Aspect: molecular function
Evidence codes: IBA biological aspect of ancestor; IEA electronic annotation

Catalysis of the reaction: L-ascorbate + dopamine + O2 = (R)-noradrenaline + dehydroascorbate + H2O.

Genes annotated directly (3):
- DBH (dopamine beta-hydroxylase): enables, IEA; IBA
- MOXD1 (monooxygenase DBH like 1): enables, IEA
- MOXD2 (monooxygenase DBH like 2): enables, IEA

Identifier: GO:0004500
Synonyms: dopamine b-hydroxylase activity
Parent terms: is a oxidoreductase activity, acting on paired donors, with incorporation or reduction of molecular oxygen, reduced ascorbate as one donor, and incorporation of one atom of oxygen
